Organism: Homo sapiens
Source: Harmonizome dataset TISSUES Text-mining Tissue Protein Expression Evidence Scores
Set type: tissue
Association: protein-tissue associations from automated text-mining of biomedical literature
Measurement: association by text-mining

Genes (194):
FOS, AVP, OXT, CRH, NPS, POMC, GAL, CCK, TH, OXTR, PDYN, SIM1, NPY, MARCHF7, ADCYAP1, FOSB, PRLH, UCN, RXFP3, RLN3, RANBP3, ESR2, HDLBP, NPPA, NUCB2,
SST, GNRH1, ADM2, ESR1, DBH, TACR3, NTS, CRHR1, POU3F2, TRH, PRL, LEPR, VGF, GRIN2D, REN, SCG5, GALR1, AGRP, NPTX2, PENK, CPE, HK1, NPFF, TAC1, CARTPT,
CORT, PALMD, VIP, GALR3, TRPV2, NMU, GALR2, FOSL1, KARS1, RLN1, CALB1, AVPR1B, OXR1, GAD2, GRIN2C, HCRT, SCG2, ADM, RPL24, GABBR1, JUN, P2RX2, RPS27L, LEP, DDC,
APLNR, DECR1, CRTC3, MEA1, PRLR, INS, SLC17A6, CREB1, ARNT2, PNOC, GALP, CNTF, SYT5, TRPV1, CNR1, GRIN2B, CHAT, AGT, MANF, RICTOR, RPS27, ECRG4, NPW, CALB2, AVPR1A,
PTPRZ1, OPRL1, NMUR2, ACE, ACHE, PALM, AZIN1, MC4R, AQP4, MAOA, TECTA, TRIM37, RESP18, NOS1, OPN5, CAPRIN2, CYP11B2, NR3C2, CPA6, SLC1A2, NRDC, GCG, GRIN2A, TFF2, PRLHR,
ADRA2C, ADAMTS2, RXFP1, PTGER1, CNGA1, RXFP4, SCNN1B, KISS1R, RAMP3, NGF, PLXNC1, TFF1, CREM, KIFBP, STX8, OPRM1, NPPC, RORA, GPER1, PAPSS2, TFF3, TRPV4, NMS, NR3C1, IL1B,
NPY5R, NPPB, CPB1, ADCYAP1R1, PCSK1, GHRH, CHRFAM7A, ACP4, CREB3L1, PCSK1N, GRM7, GAD1, CTHRC1, BDNF, ATP6AP2, GNAZ, SRR, GLUL, CALCA, ATF2, PAM, HCN3, LEMD3, HTR5A, RXRG,
GRM4, KCNJ9, DRD4, SERPINA6, EDN3, CHGB, KNG1, PRSS50, GFAP, PNMT, P2RX4, POU3F3, YME1L1, GRIA1, GPHN, ATRN, YWHAG, HSPA5, GRP

Gene list: supraoptic nucleus
A sharply defined nucleus of nerve cells in the anterior hypothalamic region, immediately above the lateral part of the optic chiasm; many of its cells are neurosecretory in function, secreting vasopressin, which is carried to the neurohypophysis (posterior pituitary) by the fibers of the supraopticohypophysial tract; other cells are osmoreceptors, which respond to increased osmotic pressure to signal the release of vasopressin by the neurohypophysis. (BRENDA Tissue and Enzyme Source Ontology, BTO_0002697)
